regulation of pathway-restricted SMAD protein phosphorylation (GO:0060393)
Mus musculus, miEAA, GO Annotations indirect mature

microRNAs (20):
- mmu-miR-669f-3p
- mmu-miR-3089-5p
- mmu-miR-106b-5p
- mmu-miR-449c-5p
- mmu-miR-449a-5p
- mmu-miR-804
- mmu-miR-709
- mmu-miR-3084-3p
- mmu-miR-665-3p
- mmu-miR-17-5p
- mmu-miR-34c-5p
- mmu-miR-706
- mmu-miR-1195
- mmu-miR-5107-5p
- mmu-miR-298-5p
- mmu-miR-34b-5p
- mmu-miR-5135
- mmu-miR-20a-5p
- mmu-miR-34a-5p
- mmu-miR-449b
